Disease: autosomal dominant intellectual developmental disorder type FRA12A
Species: Rattus norvegicus
Database: Rat Genome Database disease ontology annotations
Description: An autosomal dominant intellectual developmental disorder that has material basis in heterozygous expanded CGG repeat in the 5-prime untranslated region of the DIP2B gene on chromosome 12q13.
Identifier: DOID:0061049
Synonyms: intellectual disability, FRA12A type; mental retardation, FRA12A type
Parent terms: is a autosomal dominant intellectual developmental disorder; is a chromosomal disease
Evidence codes: ISO sequence orthology

Genes annotated directly (1):
- Dip2b (Dip2 acetate--CoA ligase B): ISO from CTD; ISO from OMIM; ISO from ClinVar PMID:17236128
